Organism: Homo sapiens
Source: KEA3, STRING library
Content: functional partners from STRING

Associated proteins (1005):
A1BG-AS1, AAAS, AADAT, AAK1, ABI2, ABL2, ABTB1, ADCK1, ADGRV1, AFF4, AFG3L2, AHCTF1, AHI1, AK8, AK9, ALMS1, ALS2, ANAPC1, ANAPC4, ANK1, ANK2, ANK3, ANKAR, ANKDD1A, ANKDD1B,
ANKEF1, ANKFY1, ANKHD1, ANKLE1, ANKMY2, ANKRA2, ANKRD1, ANKRD10, ANKRD16, ANKRD17, ANKRD18A, ANKRD18B, ANKRD2, ANKRD20A1, ANKRD20A2P, ANKRD20A3P, ANKRD20A4P, ANKRD22, ANKRD23, ANKRD24, ANKRD26, ANKRD27, ANKRD28, ANKRD29, ANKRD30A,
ANKRD30B, ANKRD30BL, ANKRD35, ANKRD36, ANKRD36B, ANKRD36C, ANKRD37, ANKRD39, ANKRD42, ANKRD44, ANKRD46, ANKRD49, ANKRD50, ANKRD52, ANKRD53, ANKRD54, ANKRD55, ANKRD6, ANKRD60, ANKRD61, ANKRD62, ANKRD63, ANKRD65, ANKRD66, ANKRD7,
ANKRD9, ANKS1A, ANKS1B, ANKS3, ANKS4B, ANKS6, AP1B1, AP2A2, AP2B1, AQP2, AREL1, ARHGAP33, ARL13A, ARL13B, ARL3, ARL4D, ARMC3, ASB1, ASB10, ASB11, ASB12, ASB13, ASB14, ASB15, ASB16,
ASB18, ASB2, ASB3, ASB4, ASB5, ASB6, ASB7, ASB8, ASB9, ASIC1, ASPM, ASZ1, ATAD5, ATF4, ATM, ATRIP, ATXN10, AUH, AURKA, AURKB, AVPI1, B3GLCT, B9D1, B9D2, BAG3,
BARD1, BBS1, BBS10, BBS12, BBS2, BBS4, BBS5, BBS7, BBS9, BCCIP, BCL3, BICC1, BICD1, BICD2, BIRC5, BMP2K, BMPR2, BOLA3, BPTF, BRCA1, BTBD9, BTF3L4, BUB1B, C2CD3, CACNG8,
CALM2, CAP1, CARS1, CARS2, CASKIN1, CASKIN2, CBLL1, CBLL2, CC2D1A, CC2D2A, CCDC144A, CCDC28B, CCDC8, CCDC85B, CCDC9, CCNA1, CCNA2, CCNB1, CCNB2, CCNF, CCNG2, CCNYL1, CCP110, CDC123, CDC14B,
CDC25A, CDC42BPB, CDC6, CDC7, CDK1, CDK13, CDK16, CDK17, CDK2, CDK3, CDK4, CDK5RAP2, CDKL5, CDKN2A, CDKN2B, CDKN2C, CDKN2D, CDKN3, CENPA, CEP135, CEP152, CEP162, CEP164, CEP192, CEP250,
CEP290, CEP41, CEP55, CEP63, CEP68, CEP83, CEP89, CEP97, CETN1, CETN2, CHAC1, CHAC2, CHD7, CHD8, CHEK1, CHEK2, CHMP3, CHTF18, CIMAP3, CKAP5, CKS2, CLCC1, CLOCK, CLSPN, CMPK1,
CMSS1, CNBD2, CNKSR2, CNPPD1, CNTLN, COL4A5, COPB1, COPB2, COPG1, COPG2, CORO1A, CORO1B, CORO1C, CORO2A, CORO2B, CORO6, CPAP, CPLANE1, CPLX1, CROCC, CRY1, CRY2, CSN2, CSNK1D, CSNK1E,
CSPP1, CTTNBP2, CTU1, CTU2, CUL4A, CUL4B, CYTIP, DACT3, DAW1, DCK, DCTN5, DDB1, DDX1, DDX10, DDX20, DDX23, DDX24, DDX27, DDX31, DDX39A, DDX39B, DDX3X, DDX4, DDX42, DDX46,
DDX49, DDX51, DDX54, DDX6, DGKA, DGKZ, DIS3, DIS3L, DIS3L2, DISP3, DLC1, DLG5, DLGAP5, DNAAF1, DNAH11, DNAH5, DNAH9, DNAI1, DNAJC16, DOCK5, DOCK6, DOCK7, DPF2, DPF3, DPH3,
DRC10, DVL1, DYNC2H1, DYNLL1, DYNLL2, DYRK3, E2F7, EAF2, ECH1, ECHDC2, EEA1, EIF2AK2, EIF2AK3, EIF4A3, ELF5, ELP3, ELP4, EML2, EML3, ESPN, ESPNL, ETNK1, EVC, EVC2, EXOC5,
EXOSC10, F2R, FAN1, FANCB, FANK1, FASTKD4, FBLL1, FBXO24, FBXW8, FEM1A, FEM1B, FEM1C, FMN1, FMN2, FOXJ1, FRAS1, FREM2, FRMPD2, FYRD1, GABARAPL2, GABPB1, GABPB2, GAK, GALK2, GAPVD1,
GCC2, GFI1, GJC3, GLI1, GLI2, GLI3, GLIS2, GMIP, GON4L, GOPC, GRID2IP, GRIP1, GRIP2, GSK3A, GTF2A1, GTF2H3, GTPBP1, GTSE1, H2AX, H3-7, HACE1, HAUS2, HAUS6, HCN3, HDAC6,
HDAC9, HECTD2, HECTD4, HELZ2, HERC1, HERC2, HERC3, HERC4, HIF1AN, HINFP, HIVEP3, HPS1, HSP90AA1, HSPA1A, HSPA8, HSPBAP1, HSPD1, HUWE1, IBTK, IFFO1, IFT122, IFT140, IFT172, IFT20, IFT27,
IFT38, IFT43, IFT46, IFT52, IFT54, IFT57, IFT74, IFT80, IFT81, IFT88, IL16, IL4, ILK, IMP4, INCENP, INPP5E, INSR, INVS, IPMK, IPO4, IQCB1, IQGAP2, ITPKB, KANK1, KANK2,
KANK3, KANK4, KDM8, KIDINS220, KIF11, KIF14, KIF17, KIF19, KIF20A, KIF24, KIF2A, KIF3A, KIF3B, KIF3C, KIF7, KLF11, KPNA1, KPNA2, KPNA3, KPNA4, KPNA5, KPNA6, KPNA7, KRT33A, KRT73,
KRTAP4-7, KRTAP5-4, KTI12, LAMTOR3, LARGE2, LCA5, LGALS1, LGALS3BP, LGSN, LNPEP, LNX1, LNX2, LONRF2, LPIN1, LPIN2, LPIN3, LRRC45, LRRC59, LRRK1, LRRK2, LYST, MACROD2, MAFF, MAGI3, MAP2K1,
MAP2K2, MAP2K5, MAP3K9, MAP4K3, MAP7D1, MAP7D2, MAPK1, MAPK11, MAPK12, MAPK13, MAPK14, MAPK15, MAPK1IP1L, MAPK3, MAPK4, MAPK6, MAPK7, MARCHF7, MARCHF9, MAST1, MAST2, MASTL, MBP, MCHR1, MCM4,
MCM5, MCM9, MEIOSIN, MELK, MIB1, MIB2, MIR9-1HG, MKKS, MKS1, MNAT1, MOCS3, MPDZ, MPHOSPH6, MPHOSPH8, MSH4, MTERF1, MTERF2, MTERF3, MTHFD1L, MTPN, MUC5AC, MUC5B, MYC, MYCBP2, MYCT1,
MYH1, MYH10, MYH11, MYH13, MYH14, MYH15, MYH2, MYH3, MYH4, MYH6, MYH7, MYH7B, MYH8, MYH9, MYO10, MYO15A, MYO16, MYO18A, MYO18B, MYO19, MYO1A, MYO1B, MYO1C, MYO1D, MYO1E,
MYO1F, MYO1G, MYO1H, MYO3A, MYO3B, MYO5A, MYO5B, MYO5C, MYO6, MYO7A, MYO7B, MYO9A, MYO9B, NAP1L1, NAP1L4, NAP1L5, NCOA5, NDC1, NEDD1, NEDD9, NEK1, NEK10, NEK11, NEK2, NEK3,
NEK4, NEK5, NEK6, NEK7, NEK8, NEURL1, NEURL1B, NEURL4, NF1, NFKB1, NFKB2, NFKBIA, NFKBIB, NFKBID, NFKBIE, NFKBIZ, NHERF1, NHERF2, NHERF4, NIN, NINL, NIPAL2, NIPSNAP2, NKPD1, NLRP3,
NME1, NME7, NMRK1, NOTCH1, NPHP1, NPHP3, NPHP4, NRARP, NSMAF, NUDT12, NUMA1, NUP107, NUP133, NUP153, NUP155, NUP160, NUP188, NUP205, NUP210, NUP214, NUP35, NUP37, NUP42, NUP43, NUP50,
NUP54, NUP62, NUP85, NUP88, NUP93, NUP98, NUTF2, OBSL1, ODAD2, ODAD3, ODF2, OFD1, ORC1, ORC2, ORC3, ORC4, PACS1, PAN2, PANK3, PANK4, PARD3, PARD3B, PARP4, PASK, PATJ,
PCDHB2, PCLAF, PCM1, PCNT, PDE6D, PDZD11, PDZD2, PDZD7, PDZK1, PDZRN3, PDZRN4, PHAF1, PHF21A, PIAS1, PIDD1, PIK3C2A, PIMREG, PIP4K2C, PITPNA, PITPNB, PITPNC1, PITPNM1, PITPNM2, PITPNM3, PKD1,
PKD2, PKDREJ, PKHD1, PKN3, PLA2G6, PLEKHA8, PLEKHH3, PLK1, PLK2, PLK3, PLK4, PLK5, PMPCA, PMPCB, POC1A, POC1B, POLM, POM121, POM121C, PPEF1, PPEF2, PPM1K, PPP1CA, PPP1CB, PPP1CC,
PPP1R12A, PPP1R12B, PPP1R12C, PPP1R16A, PPP1R16B, PPP1R27, PPP1R3F, PPP2CA, PPP2CB, PPP3CA, PPP3CB, PPP3CC, PPP4C, PPP4R1, PPP5C, PPP5D1P, PPP6C, PRC1, PRDM9, PRIM1, PRIM2, PRKAG1, PRKAG3, PRKAR1A, PRKAR1B,
PRKAR2A, PRKAR2B, PRKD1, PROX2, PRPF6, PRPSAP1, PRSS16, PSMB1, PSMD10, PSTK, PTP4A2, PYGB, PYGM, QRICH1, RAB17, RAB20, RAB22A, RAB24, RAB31, RAB3IP, RAB5A, RAB5B, RAB5C, RAB8A, RABGEF1,
RAD51, RAD54B, RAD54L, RADIL, RAE1, RAI14, RALGAPB, RAN, RANBP1, RANBP2, RANBP6, RANGAP1, RANGRF, RARS1, RASIP1, RBM12, RCBTB1, RCBTB2, RCC1, RCC1L, RCC2, RCCD1, REC114, REC8, REPIN1,
RFC3, RFLNB, RFXANK, RGCC, RGPD1, RGPD2, RGPD3, RGPD4, RGPD5, RGPD6, RGPD8, RHO, RIMBP2, RIPK4, RMP64, RNASEL, RNF122, RNF151, RNF19B, RNF212, RNF41, RPF1, RPGR, RPGRIP1, RPGRIP1L,
RPL10L, RPL30, RRAGA, RRAGB, RSPH14, RSPH3, RUBCNL, RUVBL1, RUVBL2, SAMD3, SASS6, SAV1, SCLT1, SCOC, SDCCAG8, SDF2, SEPTIN2, SERGEF, SERTAD4, SGO1, SHANK1, SHANK2, SHH, SHPRH, SKA3,
SLC14A2, SLC25A32, SLC25A6, SLF1, SMC1A, SMC2, SMC3, SMCR8, SMG1, SMO, SMS, SNCAIP, SNRPB2, SNRPC, SOX1, SOX10, SOX11, SOX12, SOX13, SOX14, SOX15, SOX17, SOX18, SOX2, SOX21,
SOX3, SOX30, SOX4, SOX5, SOX6, SOX7, SOX8, SOX9, SPAG6, SRI, SRM, SRMS, SSRP1, SSTR3, SSUH2, STK11, STK3, STK32B, STK38L, STK4, STKLD1, STX10, SUFU, SUPT16H, SUPT6H,
SVEP1, SYNDIG1L, SYNJ2BP, SYPL1, TAB1, TACC3, TAF1, TAF1L, TAF5L, TAMALIN, TANC1, TANC2, TBC1D32, TBC1D9B, TBCE, TBX1, TCEAL1, TCTN1, TCTN2, TCTN3, TEN1-CDK3, TFCP2, TIMELESS, TK1, TMED10,
TMEM138, TMEM165, TMEM17, TMEM216, TMEM218, TMEM231, TMEM237, TMEM67, TMEM80, TMTC4, TNK1, TNK2, TNKS, TNKS2, TONSL, TOP2A, TP53, TP53RK, TPK1, TPM1, TPM2, TPM3, TPM4, TPR, TPX2,
TRAF1, TRAF2, TRAF3, TRAF4, TRAF5, TRAF6, TRAF7, TRIM23, TRIP10, TRIP4, TRPA1, TSC2, TTBK1, TTBK2, TTC21B, TTC28, TTC8, TTK, TUBA1C, TUBB2B, TUBGCP3, TUBGCP5, TULP3, TYMS, TYW5,
UACA, UBE2C, UBE3A, UBE3B, UBQLN1, UBQLN4, UBR4, UHRF1, UHRF2, UMOD, UNC119, UNC119B, UPF1, UPP2, UQCRC1, USH1C, USH1G, VANGL2, VIM, VRK1, VRK2, VRK3, VRTN, WDFY3, WDFY4,
WDHD1, WDPCP, WDR19, WDR35, WDR81, WEE1, WHRN, WRAP73, WWC1, XPNPEP3, XPO1, XPO5, XPO6, XRN2, YARS1, YLPM1, YY1AP1, ZBTB24, ZCCHC7, ZFAT, ZFYVE16, ZGRF1, ZNF354A, ZNF423, ZNF479,
ZNF668, ZNF75D, ZNHIT2, ZSCAN10, ZZEF1

Kinase: NEK9 (NIMA related kinase 9)
